# positive regulation of G0 to G1 transition

Organism: Homo sapiens
Source: miEAA, miRPathDB GO Biological process mature

microRNAs (4):
hsa-miR-30c-5p, hsa-miR-205-5p, hsa-miR-195-3p, hsa-miR-16-2-3p
